microRNA set: PDCD4-AS1
Species: Homo sapiens
Database: miEAA, NPInter mature

microRNAs (17):
hsa-miR-10a-3p, hsa-miR-10b-3p, hsa-miR-141-3p, hsa-miR-154-3p, hsa-miR-199a-5p, hsa-miR-199b-5p, hsa-miR-200a-5p, hsa-miR-224-5p, hsa-miR-300, hsa-miR-3129-5p, hsa-miR-3184-3p, hsa-miR-381-3p, hsa-miR-423-5p, hsa-miR-4644, hsa-miR-487a-3p, hsa-miR-493-5p, hsa-miR-7-2-3p
